# positive regulation of gonadotropin secretion

Organism: Mus musculus
Source: Gene Ontology annotations
Aspect: biological process
Evidence codes: IEA electronic annotation; ISO sequence orthology

Any process that activates or increases the frequency, rate or extent of the regulated release of a gonadotropin.

Genes annotated directly (3):
- Gnaq (guanine nucleotide binding protein, alpha q polypeptide): involved in, ISO
- Kiss1 (KiSS-1 metastasis-suppressor): involved in, ISO
- Kiss1r (KISS1 receptor): involved in, IEA; ISO

Further genes annotated to more specific terms (6):
Smad4 Acvr2a Lep Foxl2 Inhbb Tacr3

Identifier: GO:0032278
Synonyms: positive regulation of gonadotrophin secretion; up regulation of gonadotropin secretion; up-regulation of gonadotropin secretion; upregulation of gonadotropin secretion
Parent terms: is a regulation of gonadotropin secretion; is a positive regulation of hormone secretion; is a positive regulation of multicellular organismal process
Regulates: positively regulates gonadotropin secretion
Child terms with annotated genes: positive regulation of luteinizing hormone secretion (5); positive regulation of follicle-stimulating hormone secretion (5)
